Organism: Homo sapiens
Source: Harmonizome dataset PFOCR Pathway Figure Associations 2024
Set type: pathway
Association: protein-pathway associations extracted from figures in published literature
Measurement: association by literature curation

Genes (18):
- ATF2 (activating transcription factor 2)
- CD22 (CD22 molecule)
- CD36 (CD36 molecule (CD36 blood group))
- CD3D (CD3 delta subunit of T-cell receptor complex)
- CD3G (CD3 gamma subunit of T-cell receptor complex)
- CD46 (CD46 molecule)
- CP (ceruloplasmin)
- EBF1 (EBF transcription factor 1)
- ETS1 (ETS proto-oncogene 1, transcription factor)
- F2 (coagulation factor II, thrombin)
- HLA-DMB (major histocompatibility complex, class II, DM beta)
- HLA-DOA (major histocompatibility complex, class II, DO alpha)
- HLA-DOB (major histocompatibility complex, class II, DO beta)
- IL4 (interleukin 4)
- MSN (moesin)
- PTPRCAP (protein tyrosine phosphatase receptor type C associated protein)
- SELPLG (selectin P ligand)
- SPN (sialophorin)

Gene set: PMC3153965__F7
Network representation of altered cellular functions during colonization of the mouse colon by A (Pathway Figure Optical Character Recognition, )
Study: PMC3153965
Link: https://pfocr.wikipathways.org/figures/PMC3153965__F7.html
